Organism: Homo sapiens
Source: ChEA3 tissue library, ovary
Content: genes co-expressed with the factor in samples of this tissue

Co-expressed genes (300):
AC002429.5, HTRA4, ZNF774, CD226, FAM227A, RP3-468K18.7, MTO1, WDPCP, TMEM212, ATP6AP1L, ACKR2, WHAMMP2, ZNF26, RPLP0P2, SLC25A16, BRI3BPP1, FAM221A, RP11-622C24.1, RP11-62C3.8, UPF3AP2, C4orf36, LDHAL6CP, RP11-44M6.3, RP11-111M22.2, TPTEP1,
EFCAB6, LLNLF-187D8.1, SLC35E3, RP11-153M7.3, ASB3, IMMTP1, ODF2L, ZNF347, LRRC34P1, RP11-249L12.1, MTCO3P31, HLA-J, RP11-524L6.2, CEACAMP6, RP11-986E7.2, AC017081.1, AC017081.3, RP11-184I16.3, KRTAP21-4P, PCDHA4, LIPT1P1, STARP1, RP11-409K15.1, AK2P2, RP11-671E7.1,
ARHGAP28, ATP10B, RPL31P60, PRSS41, TXLNB, CCDC42, VPS26BP1, ZC3H10, SYNDIG1L, OPHN1, FAM241A, SPATA32, CTD-3105H18.14, HNRNPCP1, RP1-224A6.8, NEDD4, MESTP3, RP11-106E7.1, DBF4P1, RPL23AP74, RPL7P52, KRT18P60, AC073333.1, ELL2P1, C3orf85,
GSTM3P2, AC006195.2, RS1, IMP3P2, PTTG3P, FAM228B, ZNF554, ZC3H11D, RP11-311D14.1, RPEP3, CEBPZOS, CCDC122, RP11-454P7.3, BLACE, ZNF732, SSTR2, ZNF442, ST8SIA1, FBXO15, ABCC9, RPS11P6, AL023806.1, LRRC2, CISH, RP11-420K14.6,
HSP90AA4P, AC004158.1, RP11-1264N5.1, MIPOL1, RP11-74M13.4, KLRD1, AC008810.1, AL135745.1, AC005033.6, CREG2, TARM1, GAPDHP15, HTN1, TOGARAM2, ZNF506, IDO2, TBC1D8B, MORC4, VDAC1P1, RP1-168P16.3, H3C9P, CYSLTR1, STK33, ASTN2, RP1-274L7.4,
MTND1P10, RP11-556O9.4, AL136097.1, ALDH7A1P1, FSIP2, TBC1D32, MPRIPP1, LIPE, RPAP2, RPL23AP7, GPR149, ENTR1P2, TMC2, SLC38A6, ZIC3, HNRNPA1P54, BORCS8, USHBP1, AC243945.1, MTCO1P28, CCDC28A, ZNF286B, TMEM45A, MYLK3, RP11-578F21.4,
PEX26, GABPB2, ADAD2, TRIM72, KLLN, KPNA5, RP11-307A17.2, EIF4BP6, RPS6KA5, RPL4P6, INTU, TMEM213, SAG, EIF4BP3, KCNK6, AKAP3, KCTD16, CCDC125, RP11-155G15.3, NR2E3, GRK7, MARCKSL1P2, RP11-62E14.2, KLHL33, ANKRD20A19P,
ZNF546, ZBTB8A, POU2AF1, KIAA1614, RP11-483E23.2, REXO1L1P, AC018638.1, PTGES3L, RPL7P49, RPS27P25, ZNF333, BCORP1, AC004813.1, CTA-963H5.5, TRIM22, AC073065.3, OR2L1P, ATXN3, SHISA9, GATAD1, LRRC37A6P, SVOP, RP11-8H2.1, PPIAP13, PTP4A2,
PARP15, MILR1, RP11-749H20.3, ZNF549, CDKL5, ZNF154, AC092933.4, RP11-244F12.1, HHLA2, DPPA4, ABRAXAS1, CEACAM22P, RP11-526A4.1, RP11-440J4.2, FBXO48, LDHAL6FP, FTMT, ZNF556, ZNF66, SOD2, RP11-814E24.1, DMAC2L, OR5P3, SESN1, AC016142.1,
AC104981.1, AL133335.1, FRK, EGF, ZNF716, PDZPH1P, DLEU1, SLC7A14, SUDS3P1, POLI, CFAP251, TESPA1, CRYZP1, AL354828.2, RP11-606M12.1, NUPR1, ZNF101, NTPCR, THUMPD1P1, LL0XNC01-221F2.2, GZF1, CRPPA, NOPCHAP1, KCNJ6, TCTN1,
AL353898.1, ABHD18, MTRFR, GLUD1P3, BTBD7P1, SRP72P2, KCNRG, CACNA1A, MGAT4C, LRRC57, LAIR1, CDK3, SEPTIN7P2, ADAMTSL3, NEXN, CFAP54, GUCA1A, HTATSF1P1, INO80C, RP11-325P15.2, SERTAD4BP, NEGR1, MROH7, BLOC1S6, MAB21L3,
MTND6P14, SREK1, HELB, PGBD4, DAPK2, BCLAF3, L2HGDH, NECTIN4-AS1, AC108925.1, RP11-126O22.9, AC110926.4, ADAM32, SKINT1L, ETFBKMT, CHP2, METTL8, CSTPP1, DMC1, AC144838.2, ANXA13, GPM6A, CFAP69, CFAP53P1, SLC4A1APP2, ZNF141

Transcription factor: ZNF19 (zinc finger protein 19)
